Gene set: Nail patella syndrome
Species: Homo sapiens
Database: Enrichr library Rare Diseases AutoRIF ARCHS4 Predictions
Set type: genes associated with a disease
Resource: https://amp.pharm.mssm.edu/geneshot/

Genes (200):
ABCC1, ABL1, ACIN1, ACTN1, ACTN4, ADGRA2, AKT1, ANAPC2, ANKRD52, ANXA11, AP2A1, AP3D1, ARFGAP1, ARHGAP35, ARHGEF11, ARHGEF17, ATN1, ATXN2L, ATXN7L3, BAG6, BCAR1, BCL9L, BLTP2, CAPN1, CAPNS1,
CARM1, CCAR2, CDC42BPB, CENPB, CEP170B, CHD3, CHPF, CHPF2, CIC, CLCN7, CLPTM1, CLUH, CNOT12, COL16A1, COL18A1, CSNK1G2, CTDSP1, CTDSP2, DNM2, DVL3, ECE1, EFEMP2, EHBP1L1, EHD2, EIF4G1,
EMILIN1, ERF, ERGIC1, EVC, FAM120A, FBRS, FKBP10, FLII, FLNA, FURIN, GAK, GALNT2, GANAB, GBF1, GCN1, GNB2, GPR107, H6PD, HDAC7, HDLBP, HEG1, HNRNPUL1, INF2, INPPL1, INTS1,
ISY1-RAB43, KDM5C, KHNYN, KIF1C, KIRREL1, KMT2B, LAMB1, LAMB2, LAMC1, LASP1, LENG8, LMNA, LRP1, LRP10, LTBP3, LZTS2, MAN1B1, MAN2C1, MAPKAPK2, MGAT4B, MINK1, MLLT6, MOGS, MPRIP, MRC2,
MXRA8, MYH9, MYO1C, NACC1, NCOR2, NDST1, NEURL4, NFE2L1, NIBAN2, NOP9, NUCB1, NUMA1, P4HB, PACS1, PBX2, PCNX3, PHRF1, PIEZO1, PKD1P1, PLCB3, PLCG1, PLEKHM2, PLXNB2, PNPLA6, POFUT2,
POLR2A, PPP1R12C, PPP6R1, PRKACA, PRKCSH, PRR12, PRRC2A, PRRC2B, PTK7, PTPN23, PXN, RAB11FIP5, RAI1, REXO1, RP11-958N24.1, RRBP1, RUSF1, SBF1, SBNO2, SCAF1, SCRIB, SDF4, SEC16A, SEC61A1, SELENON,
SEPTIN9, SERPINH1, SH3BP5L, SH3PXD2A, SIN3B, SKI, SLC12A4, SLC38A10, SLC39A7, SLC4A2, SLC9A1, SMG5, SNRNP70, SNX33, SORBS3, SRCAP, SRRM2, STRN4, SUPT6H, SURF4, SYMPK, SZRD1, TAOK2, TBC1D2B, TBC1D9B,
TESK1, TFE3, TGOLN2, TIMP2, TLN1, TMEM184B, TMEM259, TMEM63B, TNRC18, TPCN1, TRIM8, TRRAP, U2AF2, UBR4, UPF1, USP19, WDR1, WDR81, WDTC1, XAB2, ZC3H7B, ZDHHC5, ZMIZ2, ZNF865, ZSWIM8
